Organism: Homo sapiens
Source: Human Phenotype Ontology gene annotations

Genes with this phenotype in their diseases (2):
- FGFR2 (fibroblast growth factor receptor 2): LADD syndrome 1 (OMIM:149730)
- TP63 (tumor protein p63): ectrodactyly, ectodermal dysplasia, and cleft lip-palate syndrome 3 (OMIM:604292)

Phenotype: Absence of Stensen duct
Identifier: HP:0000198
Synonyms: Absence of parotid duct; Absent stensen duct; Failure of development of parotid duct; Failure of development of stensen duct; Missing parotid duct; Missing stensen duct
Parent terms: is a Abnormal parotid gland morphology
